microRNA set: KQ759460.1
Species: Gallus gallus
Database: miEAA, miRBase Chromosomes mature

microRNAs (2):
- gga-miR-6648-5p
- gga-miR-6648-3p
